PMC2100342 F3
Homo sapiens, Enrichr library PFOCR Pathways 2023

Study: PMC2100342
Set type: genes read from a pathway figure of a published paper
Resource: https://pfocr.wikipathways.org/

Genes (13):
CCL21 CCL21B CXCL12 REL LTBR VCAM1 CCL21D CXCL13 CCL21A RELA RELB GM10591 GM13304
